resistance to chemicals: increased (bis(S-citronellalthiosemicarbazonato)nickel(II))
Saccharomyces cerevisiae S288C, Saccharomyces Genome Database phenotype annotations

Parent terms: is a resistance to chemicals: increased

Genes whose perturbation gives this phenotype (69):
- AAC1 (ADP/ATP carrier protein AAC1): null, systematic mutation set, resistant to a nearly lethal concentration of Ni(S-tcitr)2 PMID:32601343
- ACL1 (ribosomal protein chaperone ACL1): null, systematic mutation set, resistant to a nearly lethal concentration of Ni(S-tcitr)2 PMID:32601343
- AFT1 (DNA-binding transcription factor AFT1): overexpression, homozygous diploid, multicopy suppression of Ni(S-tcitr)2 toxicity PMID:32601343
- APM3 (Apm3p): null, systematic mutation set, resistant to a nearly lethal concentration of Ni(S-tcitr)2 PMID:32601343
- APS3 (Aps3p): null, systematic mutation set, resistant to a nearly lethal concentration of Ni(S-tcitr)2 PMID:32601343
- ATG15 (triglyceride lipase ATG15): null, systematic mutation set, resistant to a nearly lethal concentration of Ni(S-tcitr)2 PMID:32601343
- CIN8 (kinesin motor protein CIN8): null, systematic mutation set, resistant to a nearly lethal concentration of Ni(S-tcitr)2 PMID:32601343
- CTP1 (Ctp1p): null, systematic mutation set, resistant to a nearly lethal concentration of Ni(S-tcitr)2 PMID:32601343
- CTR1 (high-affinity Cu transporter CTR1): null, systematic mutation set, resistant to a nearly lethal concentration of Ni(S-tcitr)2 PMID:32601343
- CYB5 (Cyb5p): null, systematic mutation set, resistant to a nearly lethal concentration of Ni(S-tcitr)2 PMID:32601343
- DPP1 (bifunctional diacylglycerol diphosphate phosphatase/phosphatidate phosphatase): null, systematic mutation set, resistant to a nearly lethal concentration of Ni(S-tcitr)2 PMID:32601343
- FET3 (ferroxidase FET3): null, systematic mutation set, resistant to a nearly lethal concentration of Ni(S-tcitr)2 PMID:32601343
- FTR1 (high-affinity iron permease FTR1): null, systematic mutation set, resistant to a nearly lethal concentration of Ni(S-tcitr)2 PMID:32601343
- GAG1 (Gag1p): null, systematic mutation set, resistant to a nearly lethal concentration of Ni(S-tcitr)2 PMID:32601343
- GGC1 (Ggc1p): null, systematic mutation set, resistant to a nearly lethal concentration of Ni(S-tcitr)2 PMID:32601343
- GLC8 (PP1-complex regulatory subunit GLC8): null, systematic mutation set, resistant to a nearly lethal concentration of Ni(S-tcitr)2 PMID:32601343
- GRX3 (monothiol glutaredoxin GRX3): overexpression, homozygous diploid, multicopy suppression of Ni(S-tcitr)2 toxicity PMID:32601343
- IDH2 (isocitrate dehydrogenase (NAD(+)) IDH2): null, systematic mutation set, resistant to a nearly lethal concentration of Ni(S-tcitr)2 PMID:32601343
- IRC25 (Irc25p): null, systematic mutation set, resistant to a nearly lethal concentration of Ni(S-tcitr)2 PMID:32601343
- KCS1 (inositol polyphosphate kinase KCS1): null, systematic mutation set, resistant to a nearly lethal concentration of Ni(S-tcitr)2 PMID:32601343
- MDH2 (malate dehydrogenase MDH2): null, systematic mutation set, resistant to a nearly lethal concentration of Ni(S-tcitr)2 PMID:32601343
- MGE1 (mitochondrial nucleotide exchange factor MGE1): overexpression, homozygous diploid, multicopy suppression of Ni(S-tcitr)2 toxicity PMID:32601343
- MME1 (Mme1p): overexpression, homozygous diploid, multicopy suppression of Ni(S-tcitr)2 toxicity PMID:32601343
- MPC2 (mitochondrial pyruvate carrier): null, systematic mutation set, resistant to a nearly lethal concentration of Ni(S-tcitr)2 PMID:32601343
- NAT3 (peptide alpha-N-acetyltransferase complex B subunit NAT3): null, systematic mutation set, resistant to a nearly lethal concentration of Ni(S-tcitr)2 PMID:32601343
- NRG1 (transcriptional regulator NRG1): null, systematic mutation set, resistant to a nearly lethal concentration of Ni(S-tcitr)2 PMID:32601343
- NRP1 (Nrp1p): null, systematic mutation set, resistant to a nearly lethal concentration of Ni(S-tcitr)2 PMID:32601343
- NSI1 (Nsi1p): null, systematic mutation set, resistant to a nearly lethal concentration of Ni(S-tcitr)2 PMID:32601343
- OXA1 (membrane insertase OXA1): null, systematic mutation set, resistant to a nearly lethal concentration of Ni(S-tcitr)2 PMID:32601343
- PDR1 (drug-responsive transcription factor PDR1): overexpression, homozygous diploid, multicopy suppression of Ni(S-tcitr)2 toxicity PMID:32601343
- PDR3 (drug-responsive transcription factor PDR3): overexpression, homozygous diploid, multicopy suppression of Ni(S-tcitr)2 toxicity PMID:32601343
- PDR5 (ATP-binding cassette multidrug transporter PDR5): overexpression, homozygous diploid, multicopy suppression of Ni(S-tcitr)2 toxicity PMID:32601343
- POC4 (Poc4p): null, systematic mutation set, resistant to a nearly lethal concentration of Ni(S-tcitr)2 PMID:32601343
- PRE9 (proteasome core particle subunit alpha 3): null, systematic mutation set, resistant to a nearly lethal concentration of Ni(S-tcitr)2 PMID:32601343
- REI1 (Rei1p): null, systematic mutation set, resistant to a nearly lethal concentration of Ni(S-tcitr)2 PMID:32601343
- RPL19B (60S ribosomal protein eL19 RPL19B): null, systematic mutation set, resistant to a nearly lethal concentration of Ni(S-tcitr)2 PMID:32601343
- RPL21B (60S ribosomal protein eL21 RPL21B): null, systematic mutation set, resistant to a nearly lethal concentration of Ni(S-tcitr)2 PMID:32601343
- RPL22A (60S ribosomal protein eL22 RPL22A): null, systematic mutation set, resistant to a nearly lethal concentration of Ni(S-tcitr)2 PMID:32601343
- RPL23B (60S ribosomal protein uL14 RPL23B): null, systematic mutation set, resistant to a nearly lethal concentration of Ni(S-tcitr)2 PMID:32601343
- RPL24A (60S ribosomal protein eL24 RPL24A): null, systematic mutation set, resistant to a nearly lethal concentration of Ni(S-tcitr)2 PMID:32601343
- RPL34A (60S ribosomal protein eL34 RPL34A): null, systematic mutation set, resistant to a nearly lethal concentration of Ni(S-tcitr)2 PMID:32601343
- RPL37A (60S ribosomal protein eL37 RPL37A): null, systematic mutation set, resistant to a nearly lethal concentration of Ni(S-tcitr)2 PMID:32601343
- RPS11A (40S ribosomal protein uS17 RPS11A): null, systematic mutation set, resistant to a nearly lethal concentration of Ni(S-tcitr)2 PMID:32601343
- RPS25A (40S ribosomal protein eS25 RPS25A): null, systematic mutation set, resistant to a nearly lethal concentration of Ni(S-tcitr)2 PMID:32601343
- RPS6A (40S ribosomal protein eS6 RPS6A): null, systematic mutation set, resistant to a nearly lethal concentration of Ni(S-tcitr)2 PMID:32601343
- RRP8 (25S rRNA (adenine645-N1)-methyltransferase): null, systematic mutation set, resistant to a nearly lethal concentration of Ni(S-tcitr)2 PMID:32601343
- RTN2 (Rtn2p): null, systematic mutation set, resistant to a nearly lethal concentration of Ni(S-tcitr)2 PMID:32601343
- RTT106 (Rtt106p): overexpression, homozygous diploid, multicopy suppression of Ni(S-tcitr)2 toxicity PMID:32601343
- SAP190 (Sap190p): null, systematic mutation set, resistant to a nearly lethal concentration of Ni(S-tcitr)2 PMID:32601343
- SCP160 (Scp160p): null, systematic mutation set, resistant to a nearly lethal concentration of Ni(S-tcitr)2 PMID:32601343
- SET4 (Set4p): overexpression, homozygous diploid, multicopy suppression of Ni(S-tcitr)2 toxicity PMID:32601343
- SKO1 (Sko1p): null, systematic mutation set, resistant to a nearly lethal concentration of Ni(S-tcitr)2 PMID:32601343
- SLI15 (Sli15p): null, systematic mutation set, resistant to a nearly lethal concentration of Ni(S-tcitr)2 PMID:32601343
- SSZ1 (ribosome-associated complex protein SSZ1): overexpression, homozygous diploid, multicopy suppression of Ni(S-tcitr)2 toxicity PMID:32601343
- STE7 (mitogen-activated protein kinase kinase STE7): null, systematic mutation set, resistant to a nearly lethal concentration of Ni(S-tcitr)2 PMID:32601343
- STV1 (H(+)-transporting V0 sector ATPase subunit a): null, systematic mutation set, resistant to a nearly lethal concentration of Ni(S-tcitr)2 PMID:32601343
- SUR1 (mannosylinositol phosphorylceramide synthase catalytic subunit SUR1): null, systematic mutation set, resistant to a nearly lethal concentration of Ni(S-tcitr)2 PMID:32601343
- SXM1 (Sxm1p): null, systematic mutation set, resistant to a nearly lethal concentration of Ni(S-tcitr)2 PMID:32601343
- TEF4 (translation elongation factor EF1B gamma): overexpression, homozygous diploid, multicopy suppression of Ni(S-tcitr)2 toxicity PMID:32601343
- TIM9 (protein transporter TIM9): overexpression, homozygous diploid, multicopy suppression of Ni(S-tcitr)2 toxicity PMID:32601343
- TSA1 (thioredoxin peroxidase TSA1): null, systematic mutation set, resistant to a nearly lethal concentration of Ni(S-tcitr)2 PMID:32601343
- UPC2 (Upc2p): overexpression, homozygous diploid, multicopy suppression of Ni(S-tcitr)2 toxicity PMID:32601343
- URA1 (dihydroorotate dehydrogenase): null, systematic mutation set, resistant to a nearly lethal concentration of Ni(S-tcitr)2 PMID:32601343
- VAC14 (Vac14p): null, systematic mutation set, resistant to a nearly lethal concentration of Ni(S-tcitr)2 PMID:32601343
- VPH1 (H(+)-transporting V0 sector ATPase subunit a): null, systematic mutation set, resistant to a nearly lethal concentration of Ni(S-tcitr)2 PMID:32601343
- YBT1 (bile acid-transporting ATPase YBT1): null, systematic mutation set, resistant to a nearly lethal concentration of Ni(S-tcitr)2 PMID:32601343
- YCR087C-A (uncharacterized protein): null, systematic mutation set, resistant to a nearly lethal concentration of Ni(S-tcitr)2 PMID:32601343
- YMR099C (glucose-6-phosphate 1-epimerase): overexpression, homozygous diploid, multicopy suppression of Ni(S-tcitr)2 toxicity PMID:32601343; null, systematic mutation set, resistant to a nearly lethal concentration of Ni(S-tcitr)2 PMID:32601343
- YVH1 (tyrosine protein phosphatase YVH1): null, systematic mutation set, resistant to a nearly lethal concentration of Ni(S-tcitr)2 PMID:32601343
